# amebiasis

Organism: Xenopus tropicalis
Source: Alliance of Genome Resources disease annotations
Evidence codes: IEA electronic annotation

A parasitic protozoa infectious disease that involves infection caused by the amoeba Entamoeba histolytica. Amebic invasion of the intestinal lining causes dysentery, colitis or diarrhea. The infection can also spread through the blood to the liver and, rarely, to the lungs, brain or other organs.

Associated genes (2):
- mhc2-dab (major histocompatibility complex, class II, DA beta): implicated via orthology, IEA based on HLA-DQB1 (Hsa), HLA-DRB1 (Hsa)
- tnf (tumor necrosis factor): marker via orthology, IEA based on TNF (Hsa)

Identifier: DOID:9181
Synonyms: amebiases; amebic abscess; Ameboma; amebomas; amoebiases; amoebiasis
Parent terms: is a parasitic protozoa infectious disease
